# SP1 (Sp1 transcription factor)

Organism: Homo sapiens
Source: ChEA3, Enrichr query co-occurrence library
Content: the 300 genes that most often appear with the factor in gene lists submitted for enrichment analysis

Co-occurring genes (298):
NCOA3, MYC, STAT3, JUN, EP300, FOS, EGR1, TP53, NR3C1, CCND1, CREB1, CDKN1A, CREBBP, SMAD4, SMAD3, YY1, SP3, PDPK1, CTNNB1, HIF1A, FOXO3, PTEN, GSK3B, NFKB1, YWHAZ,
BHLHE40, CEBPB, STAT1, PXDN, MDM2, HOOK2, ETS1, IGF1R, EGFR, TRAF3, HHAT, PIK3R1, SIN3A, VEGFA, CTDSP2, RELA, MCL1, BRCA1, HSP90AA1, KLF4, ACTB, MAPK1, HNRNPU, JUND, DDR2,
HSPA8, SMAD2, HDAC1, UBC, EFNA2, RUNX1, NFE2L2, ZFP36L1, ARID1A, WNK1, KLF6, TCF7L2, NCOR2, NOTCH1, MAX, MYH9, FOXO1, ESR1, BTG2, AHNAK, RB1, AURKB, TXNIP, SMARCA4, BCL2,
RXRA, E2F1, CD44, VIM, CDK6, GNPDA1, CCND2, SRCAP, AKT1, SREBF1, TCF12, DDIT4, NFIB, DDX17, NCOR1, NFIA, TCF7L1, NFKBIA, PKN1, SLC38A2, RREB1, REST, ZFHX3, TBL1XR1, SIRT1,
JUNB, FOXP1, DUSP12, DDX5, CBX5, SMARCC1, TNRC6B, ITGB1, NFAT5, HSP90AB1, BCL6, ZNF148, CBL, HSPA5, MAPK14, POLR1B, ZFP36L2, IRF1, NCOA2, HMGB1, TEAD1, PABPC1, MEF2D, PRNP, KPNB1,
UBTF, POLR2A, JARID2, CTCF, PARP1, TRIM28, IQGAP1, RARA, EPRS1, GATD3, HNRNPA2B1, TGIF1, TGFBR1, BTG1, E2F3, KMT2A, FOSL2, DDX3X, PRKCSH, SGK1, AGO2, PKM, FN1, MRPS7, POU2F1,
LCOR, WASF2, ELK4, PIGU, ATP2A2, NUCLEOLIN, KLF13, MELTF, RBPJ, MYB, POLR1G, ZEB1, MBNL1, LMNA, SRC, MAP3K1, XPO1, ARID5B, DUSP6, ARNT, NUFIP2, ETS2, LRIG1, MAPK8, THBS1,
PCNA, ID2, BCL2L1, MAT2A, SQSTM1, HMGA1, MEF2A, TGFBR2, ZBTB7A, SRSF1, EPAS1, HDAC2, ABL1, PPARG, PRKCA, APC, CDKN1B, NIPBL, APP, LONP1, NFIC, SMAD7, SFPQ, GRB2, PTBP1,
RTN4, YBX1, CHD2, ERBIN, DNPEP, KLF3, TOP2A, NPM1, BCL2L11, AKR1B1, GTF2I, GDNF, RAD21, GLUL, ATF3, YWHAG, RNASE3, CSNK1A1, CDK2, CLTC, BRD2, IRF2BP2, MBD4, KLF9, NOTCH2,
FGFR1, ACTG1, ARID2, EEF1A1, HSPA4, HNRNPK, LDLR, STAT6, SOS1, RNASE1, ATF4, CHEK2, NCOA1, CFLAR, SLC2A1, TOP1, AHR, CALR, HNRNPF, CEBPA, CDK1, NUP153, NR2C2, RHOA, SREBF2,
ITM2C, HIPK2, GAPDH, HOOK1, KRAS, TMPO, KLF5, NUCKS1, MDM4, SERBP1, DLEC1, HNRNPA1, PPARA, SHC1, KAT6A, PML, XBP1P1, HNRNPH1, BAZ2A, PTMA, SRF, RBM39, EZH2, FLNA, YWHAQ,
CALM1, HDAC4, CDC42, SMARCA2, MED13L, DNMT1, KMT2C, AFF4, DNMT3A, NSD1, LASP1, MXI1, CAV1, ANXA2, IL6ST, TJP1, SOX4, CUX1, DYRK1A, LDHA, YAP1, KAT2B, DDIT3
